Factor: GABPA (GA binding protein transcription factor subunit alpha)
Organism: Homo sapiens
Source: GTRD 20.06 (part 2 of 8)
Method: at least one ChIP-seq meta-cluster of the factor in the promoter, -1000 to +100 bp from the transcription start site

Bound genes, continued:
ACP6, ENSG00000199927, CTTNBP2, PDE4D-AS1, PTH2R, ANKRD44, AC026458.2, ENSG00000273106, MIR142HG, GPR108, ARB2A, CYGB, SLC24A1, CCDC28A, ENSG00000270578, PDCD10, MRPS26, NME3, ENSG00000258830, SLC28A2-AS1, GPD2, LOC105377134, PPARG, TMEM101, MRPS15,
AC006159.1, ZNF8-ERVK3-1, ENSG00000184220, RPS15AP29, KRT36, XPO5, YPEL3, STXBP5L, PTPN11, ENSG00000227482, AC008608.2, CTDSP1, NKIRAS2, KLHDC4, PDCD2, CALB1, ZNF207, FLT3, C9orf163, SLC25A4, UFD1-AS1, MAPKAP1, BIRC6, B4GALT4, ENSG00000219222,
ZNF805, ZNF843, ATG4B, BUD31, AC016737.2, CRYM, MPC2, AC242988.1, BLOC1S4, TARBP1, ZNF148, FGF14-IT1, HGH1, DXO, IDH3A, MIR190B, PCDH18, TLL1, A1BG-AS1, ZNF862, COX7C, SERF2, MIR373, ITGAV, GPX7,
ENSG00000255432, FBXO32, MED15, TADA3, CMPK1P2, ADAMTSL4, OVOS2P, LINC03143, PI4KA, ENSG00000270412, FGFR4, DHX29, MAPKAPK3, ATP5F1D, WHRN, ALG13, LINC02268, LOC105370532, ZSCAN20, ENSG00000261514, KLB, PKD1L2, GBP5, BLOC1S1, USH1G,
GPR68, SAV1, ENSG00000235513, NUP43, PDE1B, FRG1HP, AC005391.1, APLP1, NDUFA10, MILR1, DCTN4, UPP2-IT1, AC004877.1, OTUD5, AC018695.2, SLC9A9, FADD, RUSF1, DHFR2, ARHGAP5, CDO1, ENSG00000281501, SAPCD1, ENSG00000225385, COMMD3,
STK40, KLF4, USP40, MIR3936HG, PDGFRL, ABHD2, COMMD4, GABPB2, AC005972.3, SEMA3D, CNDP2, ATG12, NAP1L1, TNS4, TRBV24OR9-2, AL049840.4, RNA5SP503, LINC00528, ENSG00000265179, AC015802.5, HDAC9, PADI1, ENSG00000253865, MTBP, MTARC2,
LZTR1, RHBDD3, KIF21A, ELAVL1, CDCP2, CT62, ENSG00000255666, VWA1, FAM47E-STBD1, SCAND1, SEMA4C, AC027307.3, ENSG00000280211, NINJ1, RNU6-628P, RMRP, AC009133.2, CD58, VENTX, ENSG00000247324, LYG2, KDM1B, AC022098.4, C1orf210, FLJ30679,
TRBV29OR9-2, SLC38A6, ENSG00000276019, CEP164, CD53, CCDC142, CYP2D6, MAGEA10, SLC25A20, APAF1, CPNE8, EMX1, NINJ2, KRI1, EFNA2, CFTR, SLC66A3, POMT1, TMEM109, VAV2, CCN5, NOTCH2P1, ENSG00000230882, MICU1, AGPAT5,
IL16, NR1H3, AL356108.1, ERLIN2, TKTL1, USP7-AS1, RALGAPA1, ARL2BP, AC139493.2, ZDHHC7, LZTS3, RPS27AP4, JTB-DT, ENSG00000249149, LSM14B, LINC00910, TNNI3, LOC124902860, RPL23AP82, LINC01300, AURKAIP1, PATJ, SSU72-AS1, IGLV1-47, EBAG9,
ADNP, IFT88, MAP2K2, PECR, ZNF292, SNORD59A, ENSG00000254481, SAMD5, EXOSC6, DNAH12, AC133552.5, MOCS3, ANAPC2, POLR1E, SNORD25, TMEM250, RBAK, ETV4, RPS12, AL137856.1, HERPUD1, ENSG00000263934, DGCR5-1, EMILIN2, TYSND1,
KIF14, AC092119.2, MCTP2, AGRN, SUMO3, TSPOAP1-AS1, PQBP1, LINC02898, AMIGO1, TRIM45, ZNF891, LY9, VTRNA1-3, AC003685.1, RBPJ, AC073389.1, LYL1, MYO19, TGOLN2, ADK, AP001269.4, ENSG00000279673, ENSG00000114374, TYW3, FCHSD2,
ENSG00000239453, ARMH4, FGR, DDX11L5, ENSG00000279069, TIPIN, NRF1, HSD17B3, LCA5, LSP1P4, AC068389.1, CYTH2, HMCES, CYCS, IGHV3-54, POLR2J2, ARPC1B, ENSG00000215878, SLC33A2, MIR4672, MIR4731, SGTB, ENSG00000280050, ENSG00000266955, PRR9,
TLCD3A, PAPLN, HBEGF, TPCN2, RPLP1, ENSG00000253917, ARHGEF40, ENSG00000237753, XPA, APBB3, POLR3GL, CAB39, POLR2H, TTPAL, ENSG00000263963, ENSG00000239696, ENSG00000272172, AP3M2, AC005757.1, ACOT13, TMEM178A, TOGARAM1, ABCD1, ASTL, ATOH8,
TPX2, RPL23AP7, APOL6, NIPSNAP3A, TSPAN4, AC073508.3, ZWINT, RPL23AP79, ENSG00000259132, ENSG00000224415, ENSG00000273472, CYREN, SMCO4, AZIN2, GRK4, RASL11A, CFL1, GPC2, HCG18, CMTR1, GREB1L-AS1, GSPT2, WDR55, FER, GINM1,
EIF4EBP2, SLC23A2, TTC4, PI4K2A, SEPTIN6, PIP4P2, TM2D1, ENSG00000237980, PEA15, ENSG00000260233, MBTPS1, MIR4309, AC136475.4, SMARCA1, TREM1, AP003498.1, PRRT4, SPEN-AS1, ENSG00000218772, AC211433.2, PRKAR2A, BAALC, LOC124901405, ENSG00000257808, CTSH,
ENSG00000237017, AGPAT3, ENSG00000261349, IDH2, PPP1CC, ENSG00000197670, AP006287.2, MT-ND1, MRPL54, AC009229.2, TANGO2, PCGF1, ENSG00000276685, KHDC4, AP003306.1, ATP1A1-AS1, OASL2P, SP3, AFF3, ZNF525, ZBTB37, MINK1, RNU6-436P, PRKN, PEX16,
HAUS2, RFPL4B, POC1A, PRH1-PRR4, ZNHIT2, DOK7, LEF1, WAPL-DT, NTAN1, SAXO4, RTF2, PCF11, CCNF, CELF6, THOC7, QRFP, AC018653.3, AC132872.1, ENSG00000181222, RPPH1, ICA1L, CENPS-CORT, AASS, RORC, JARID2,
OSBPL8, AC011731.1, KCNIP2-AS1, IGHVII-43-1, SINHCAF, AC009163.7, ENSG00000250258, AC090527.3, LOC100419572, RGS11, H1-3, GMCL1, TRAPPC5, AC111182.1, RAB27A, LINC00877, NFS1, ENSG00000271443, PPM1K-DT, TECPR2, LINC01954, ENSG00000184012, CD37, ENSG00000251550, ARHGAP29-AS1,
SNAI3, AC130343.2, CXADR, PTN, TMEM256, PLS3, CCAT2, MARVELD3, AC027373.1, HIRA, OAF, LRRC70, ZNF415, ENSG00000223396, TMEM178B, ZNF706, APOC2, PRICKLE2, TBC1D12, NME1, AC136475.7, WNK2, RBBP7, LINC02579, ENSG00000267022,
FKBP9, ENSG00000226472, HCG25, CHD9, ENTPD6, ATP5MF-PTCD1, HOOK1, ARMCX5-GPRASP2, GABARAPL1, ENSG00000232118, NAGPA, ETNPPL, FRMD3, KDELR2, SNORD101, ASNS, R3HCC1, ENSG00000268133, KILH, NSL1, PTGR3, PCNX3, AC087045.2, BFSP1, KRTCAP2,
NR2C2AP, AC104794.3, RAB40C, MBP, DYNC2I1, SWSAP1, GNAI1, ENSG00000261575, TEKT4P3, LMNB1, NPFFR1, GABPB1, ZNF791, PCDHGA11, IL15, ENSG00000230515, NADK, CKB, BLTP2, AL109976.1, CRAT37, SLC25A23, ITPA, INHBA, CCPG1,
LINC02366, VPS4B, CTTN, MBNL1, UBE2T, AC092119.3, ENSG00000279908, FAM91A1, RRN3P3, ENSG00000256073, ARHGAP42, PDSS1, ENSG00000273623, PCDHGC3, RNASE4, ENSG00000236658, ENSG00000279431, TMEM198, ZNF654, FBN1, SCLY, CCDC3, KAZALD1, ABCC5, YIPF4,
KCNS3, GNB1, COPB2-DT, SNRNP35, ENSG00000259251, PNKD, ARPC4, TMEM209, ATP13A4, MADD, RPL23, ENSG00000271616, CREM, ADGRL1, LSS, LOC124904411, CYP17A1-AS1, NDUFB3, AC099508.2, AL353803.2, RNU6-696P, PKLR, SNCAIP, ENGASE, LPP-AS2,
GALNT4, STAT5B, VPS9D1, ATPSCKMT, MTUS1, RNF123, CAMSAP1, POLR2B, SNIP1, MRPS24, IRX3, AP004609.3, CCZ1P1, TTC36, METTL24, MYL6B-AS1, ATG2B, NPHP4, ENSG00000256646, DTNBP1, THOC3, NOL7, GSTCD, OTULIN, AKAP17A,
NSMCE2, EFCAB13, MMAB, AL583839.1, AC011373.1, RHOBTB2-AS1, COL4A3, ZNF671, CCDC192, SRD5A3, KDM4B, ENSG00000273004, AC006026.3, ENSG00000260526, S100A6, ARHGEF4-AS1, ABCA7, ZNF429, ENSG00000254887, AREG, ENSG00000259459, ZNF607, PHF23, SLC25A3, RNU6-97P,
RHOD, TRA2B, KCTD16, CFHR5, VPS72, AL137060.3, ENSG00000271558, WDR27, HS6ST1, SUGT1P1, PITPNC1, AC003101.2, UBL7, ENSG00000196301, ATP6V0B, GAMT, RSRC1, RENBP, AC069209.1, IQANK1, KLHL21, CTBP2, EFS, DLX4, HTT-AS,
POGK, RUBCNL, ENSG00000226314, BAHD1, DCUN1D4, SLC25A53, FOXK1, RRM1, LINC01376, ENSG00000283233, TTPA, NKTR, THSD4, SDHAF4, THOC5, ENSG00000278991, H3P41, MDH2, PSMA2P3, IGLV1-40, TRPV2, PPP1R2, AC022784.3, ENSG00000258999, MT-TD,
ENSG00000230337, RNU6-237P, NCOA7, INPP4A, CTIF, ENSG00000274114, EMC1-AS1, ARHGAP40, CGRRF1, ATP6AP1, ENSG00000250770, POLDIP3, ENSG00000258017, ENSG00000227775, MED19, ASXL1, TAB1, ENSG00000254699, SCAF1, ENSG00000277496, AP001363.2, CWC27, TXNDC9, H2AC8, RNU6-563P,
MTHFSD, ENSG00000248092, RPL15, CNTROB, AL669970.2, MIR4710, ATP5PDP1, ENSG00000258957, MRNIP-DT, CNKSR3, ODAD4, ENSG00000226659, GABPA, MRPL24, RAB11FIP1, DALRD3, MIR4466, AC134349.1, ENSG00000260018, ENSG00000148362, ENSG00000238221, PLK1, SMU1, TMEM240, TMEM263-DT,
CAMK2N1, MYL6B, DERL2, HIPK3, TBILA, C16orf86, CRK, ENSG00000225264, MIAT, FZR1, RN7SKP116, MGAT3, PRKCB, SYNJ2BP, KIF2A, DGKA, ENSG00000204872, C12orf57, MIR4645, AC254629.1, ASPHD2, RIC8B, RASGRP3, AL359771.1, AL049840.6,
ENSG00000277602, HSPG2, SIX2, TUBB2B, MFAP4, AC104640.1, ENSG00000251357, ABCB11, HM13, MTHFD1L, IRX5, POLR1F, ATF2, SEPTIN7-DT, MRFAP1L1, AC105275.1, C11orf65, NEU4, C1QTNF1-AS1, ENG, ZNF784, PKD1-AS1, STAU2, SRGAP1, ACSF3,
ZNF286B, ENSG00000258401, FBN3, IGF2, LIX1L, RXRB, AC074032.1, MIR4437, CIMIP1, LSM11, STAC3, MDGA1, CSNK1G2, ENSG00000261227, ENSG00000260347, ZNF526, AL136982.7, RNF25, RAD9B, LOC105370941, TAF4B, SLC39A14, MAFF, FKBP15, LITAF,
ZNF641, LINC02985, CCNDBP1, ENSG00000235267, TFF1, EN2, ENSG00000258048, RAD54L, NR1D1, METTL27, AL606468.1, ENSG00000276828, ENSG00000259053, KRT18P38, GPATCH2L, H3C6, CDK20, ZNF860, AL049552.1, MTPN, TMEM87B, LL0XNC01-250H12.3, ENSG00000252839, ENSG00000230155, AC093916.1,
SLC27A5, ZDHHC20, AL355076.2, ENSG00000268804, ATPAF2, LONRF1, GTSCR1, ENSG00000229666, TMEM187, ENSG00000230185, ASB7, SNED1, HOXA4, F11, NDUFS2, SH3BGRL2, PARP10, SCD, CYP8B1, TIFA, KBTBD3, RAB7A, MAST4, GNAS, FAM86B3P,
FBL, PDE4D, SEC61A1, ENSG00000264300, PJA1, C17orf67, AC099811.5, SPACA6, MGA, CLEC16A, DNAJA2, RETSAT, DRD1, ENSG00000233487, AC018761.2, LINC02538, BICDL1, LINC00254, BMP2K-DT, DANT2, RNU6-316P, HHAT, ANP32B, NPAT, TESPA1,
PPP1R1C, ATP5ME, ACSM5, MORF4L2, CDK14, TRBV7-2, KPNA5, PRKAB1-AS1, FN1, CHST11, AC044802.2, CRKL, ATP5MFP1, ZNF134, GLT8D1, FMNL1, MTA2, PSME3IP1, ZNF566-AS1, CHIC1, AC026495.1, DKK1, RPEL1, FASTKD1, CRAT,
ENSG00000230428, ENSG00000219186, LFNG, ATP6V0C, KCTD18, BPIFB1, ENSG00000278893, KCND2, ENSG00000203761, REPS1, PMAIP1, GPN2, HNRNPF, MED28, TRAF3IP3, ENSG00000204685, INTS10, LAPTM5, TIGD1, GLCE, MCM9, ENSG00000252139, PKP4, GAL3ST1, ENSG00000224063,
ENSG00000251583, ENSG00000257512, GREB1, OGG1, AC026202.2, DNAJC10, GANC, ENSG00000216775, RNF157, AK9, GPR3, ENSG00000223843, CASP8, CHCT1, RN7SL692P, ENSG00000230695, PDCL3, GARRE1, RAB6A, GRIPAP1, USP21, HNF1A-AS1, PITPNM1, GDF5, LINC00620,
ENSG00000260992, PEDS1, ADCK1, PUS3, CIP2A, NAT2, NME7, TMEM235, AC010335.1, CCNE2, BICD2, ABCB7, AL390719.2, INO80E, LOC100419668, ENSG00000186301, TMEM125, TMEM184A, COPS6, FER1L4, FAM110A, SOWAHD, KRT15, ENSG00000254680, FAM20C,
SNORA24B, TRIM58, MIR5696, ENSG00000258982, ZNF133, AC119403.1, ZNF585B, AC137834.2, GPR137C, KPNA6, GUSBP11, ADM, CD24, ZNF274, NUDCD1, FARS2-AS2, LOC101929609, SRGAP2C, MARCHF5, SLC35B4, AC015912.1, ZNF540, P2RX2, USP19, ENSG00000255966,
RNU6-1311P, CEP128, ADAP2, TMEM51, COX4I1, MDH1, ENSG00000257289, FGD6, SEC16A, TRIM7, TATDN2P1, DNAJC25, MARF1, PIEZO2, CCDC71, FTSJ3, ENSG00000282922, TARS3, STK38L, RNA5SP477, EEF1AKMT2, AZI2, SCN3A, ZBTB4, LILRP2,
AL031773.1, GNB2, THUMPD3, SPRED3, MAPK10, ANKMY1, ENSG00000223797, CD2BP2, SKAP2, CLTB, SCLT1, TBCD, CBL, NUP93, FEZF1, ATP10A, ENSG00000255145, H1-2, IGLV11-55, NECAB2, FBXO34-AS1, LRRC8B, CA7, KMO, ENSG00000225046,
S100A5, MAGOH-DT, RBMS1, KBTBD8, HNF4A-AS1, TIMP2, TOR1AIP2, SIRPB2, LINC00671, EOLA2-DT, H2AC4, ENSG00000226239, RNA5SP224, SIDT1, ENSG00000238173, KBTBD6-DT, LINC01366, AC138393.3, LGALS3, ACADS, KLF10, AC009097.4, ZKSCAN1, ZNF626, AKAP8L,
KMT5A, SLC16A3, ZNF780B, GGT7, GIT1, ZNF215, DDX1, PCDHA8, ENSG00000277013, CT45A1, NEK1, ENSG00000235280, MRPL38, ABTB1, ENSG00000270729, CELF3, GDF9, GUCD1, DHRS7, TUT4, HIVEP1, RNFT1, ZNF696, RPS2P46, HTRA2,
PDZPH1P, ENSG00000279119, UTP11, ENSG00000251553, CLCA1, MARCHF2, ST6GALNAC1, ARG2, Z97353.2, DLL1, MED12L, RPS7, GDPD5, SURF4, NFKBIA, ENSG00000236930, STIM1, EIF1AD, KRT19, MIR338, KRTAP5-4, NPC1, SPRING1, ZFX, H4C5,
REV3L, GARNL3, POLR2F-AS1, FAM53B, PTGES3L, NUDT5, PCED1A, LCIIAR, ZNF561-AS1, ENSG00000278050, AC104463.1, WNT2B, MALT1, ENSG00000203441, RALBP1, ENSG00000225094, MIR325HG, RPS20, LDOC1, AC245052.1, MPL, ENSG00000260156, PARP14, ENSG00000226819, YTHDC1,
AC087752.3, CCDC198, RASSF6, IRF2-DT, UBAC1, AL132801.1, HNRNPA0, HIGD1A, BCAS4, CORO1B, GCFC2, ASCC1, SNX29, UBA2, ENSG00000269749, AC074044.1, PITRM1, PALLD, AC074099.1, VDAC1P13, ENSG00000205464, PACSIN3, SYT9-AS1, ZNF579, LOC124901506,
SF3B3, EFEMP1, KCNG1, ENSG00000280671, GDI2, ZBTB6, YIPF6, MCUR1, LOC124906712, CXCL2, MEIS3P2, MEAF6, GALNT2, RNF103, ENSG00000279744, ENSG00000232675, ENSG00000248278, AP003119.1, SDC4, ARL3, PRPF6, BRD10, SLC35F1, RRP9, AL138963.4,
ABHD17C, STK4, SNORD3J, ENSG00000271784, DDX19A, MTOR, RNU7-25P, RPS6KC1, FKBP11, POU2AF3, OXR1, JADE3, ENSG00000275038, Metazoa_SRP, ZNF563, GLIPR1L2, RPS10, ENSG00000270024, C1orf52, PRKRIP1, ENSG00000258623, NAV2, RHNO1, SEZ6, ENSG00000234678,
ANKRD65, TMEM219, SSR1, NRXN3, HOXA11, ENSG00000228144, SMAD4, ENSG00000218596, MTRR, FAM89A, GAL3ST4, SYP-AS1, AUP1, SLC71A2, WDR97, ERBB2, TTC7B, CCDC97, ENSG00000175604, LOC112268032, ZIC2, AL157888.1, CTB-30L5.1, NRTN, LPCAT3,
PITX3, ICAM3, STEAP2-AS1, VXN, ENSG00000255329, WAC, AKIRIN1, AC005537.1, ENSG00000188459, DNAJB6, CETN2, ENSG00000257169, ENSG00000235189, BTF3, ENSG00000230201, AARS1, TUBGCP4, ACADM, ENSG00000250257, AL132719.1, CYB5D2, COLEC11, SS18L1, MIR924HG, SHMT1,
C6orf62, UBE2Q1, GCC2, CTNNBIP1, ARHGEF38, ENSG00000228903, SYCE2, PLXND1, ENSG00000279539, EIF5, ENSG00000237298, MAIP1, MGMT, SALL2, AC093512.1, ENSG00000225730, IFNAR2, MPHOSPH9, CIAO2A, ENSG00000236591, FBXO8, ENSG00000250938, STK3, STK17A, GEMIN2,
ENSG00000279708, AC007610.2, H3-3A, AC012668.2, STX5-DT, S100Z, ENSG00000265883, TBPL1, MRPS33, ENSG00000268107, MPP4, RAB24, CLDN5, SNORD2, PRKD3-DT, ENSG00000230612, ZBED8L, CCDC116, DPF2, MTFR1, PHF14, TAB3, ZNF77, SELENBP1, KLHL25,
CCDC66, HSF2, TUFM, ENSG00000259235, FLNA, ENSG00000279397, RNU6-490P, AL132711.1, GPR20, AC104129.1, IGHV7-27, PNMA1, ENSG00000248696, SLC6A7, BACH2, ATP8A1, ZNF440, ENSG00000279198, CBFB, ELK3, AC114271.1, RN7SL1, OCIAD2, FBXO24, KCTD3,
PLAA, ARHGAP9, RPL7P22, GPRASP2, ARHGEF39, RNU6-559P, ABCC10, DUS1L, EHD3, GASK1B, IL7R, ISX, DBNL, BCL2L11, GIPR, ENSG00000232281, NUDT3, SLC2A10, RANBP9, CNTNAP1, TFAP2A, BCKDK, ACO2, AMZ2P1, AL162595.2,
SELENOOLP, TMX2, ARGLU1, BBS12, DENND2B, MINDY2, MIR6165, EPC1, ENSG00000232208, AC018926.2, MYH9, ENSG00000228350, NDUFV3, LSM10, TTC39DP, AC004839.2, GAR1, AC135012.1, RN7SL635P, GMEB2, KCTD2, FGFBP3, KMT2A, WASHC4, ENSG00000271707,
SNRNP48, IL17RE, HMSD, PTPN4, CROCC, TAOK1, ENSG00000227742, GLYCTK, CYP4F22, SLEAR, ORAI2, CRIM1, AP000781.1, AC005786.2, AC123595.2, IBA57-DT, ENSG00000259130, GPR156, STRADB, NOL9, ENSG00000238166, RNF220, ZNF727, TCIRG1, CCDC9,
PRKAR2A-AS1, VCL, MPST, MOB3C, DYM, SAR1B, CCDC12, NACA, ENSG00000282836, ENSG00000241622, MAP1B, GLA, UNC13D, AL359979.1, STIMATE, CDK12, PEX19, CTDP1, TUBA1B, PHC3, ENSG00000220804, GNA12, AC022509.4, CC2D2A, HSD17B12,
TLR10, SH2D7, RIBC2, CDR2-DT, CD248, RPS9, FAM131A, CCDC30, PACRG, TEX10, CXCR1, RUFY2, ENSG00000105889, LINC01482, CHRNA3, RPLP0P10, MIR4802, SHOC2, CCND2-AS1, XRN1, GPAT4, ZNF234, FZD9, SERPINA6, N4BP2L1,
LINC03135, CRTAP, ENSG00000257839, GRM4, MCM8-AS1, RPP30, ENSG00000273062, COMT, PARGP1, RNU6-1013P, SCAMP2, SESTD1, EXTL3-AS1, MTMR9, ENSG00000258325, KDM4D, AL442128.2, AC011481.1, PSMB3, MAFA, ENSG00000229228, SPATA6L, AC087222.1, RAB18, RNF128,
DHODH, DROSHA, R3HDM1, PCLO, OTULINL, HHIP, DHDDS, NHERF2, ENSG00000196741, LINC02764, UBE2E2-DT, DDX25, LINC00957, SELENOP, ENSG00000233639, DRC3, FOXN3-AS1, AL161937.1, ZMYND10, ZW10, ST8SIA4, DPY30, ZNF565, APBA2, AC114488.3,
PAK2, PLCL2, AP003064.2, DPY19L4, SDC1, EIF2A, USP14, HIBADH, SNAPC4, CENPO, MT-ND5, MORN2, KIAA0319, PXN, HYOU1, LINC02410, ENSG00000231728, DSTYK, DENND6A, FAM86FP, FAM219B, VPS13B-DT, DLG4, MSANTD2-AS1, ENSG00000226536,
WDR35, ERGIC1, LINC01806, ENSG00000224459, ALOX15, ENSG00000263620, TTLL10, HNRNPC, APOBR, AC003087.1, ARSA, ABCC11, ANGPTL8, MED7, MIR5588, ZBTB47, B3GALT9, STK32C, NUP107, WLS, ASPM, COMMD9, LOC105377261, ARPC4-TTLL3, MLLT11,
ENSG00000272459, MIR194-2HG, DCAF11, C10orf143, NSUN4, LNX1, DCBLD2, NAA50, ENSG00000279879, AL358472.4, DHRS1, STX10, ABCB1, BSND, CITED4, RBM14-RBM4, RN7SL698P, PLA2G4E, PCDH8, ENSG00000205424, ATP8A2, SLC22A3, MALAT1, C19orf33, RAD54B,
MTR, CCDC170, TPK1, FBXL16, CATSPERG, MIR3165, PPP1R3D, ENSG00000263300, PFDN4, CHPT1, ENSG00000253924, TCF7, MCM4, RPL10P15, MRPL33, LOC105376350, ENSG00000254842, HEATR3, TFE3, ENSG00000282995, PLEKHH1, NFE2L2, THEM4, CFAP65, GK,
STK11IP, KANK3, FOXO3, RIPK3, ENSG00000280987, HIPK2, TSPYL1, VPS25, SLC1A5, DOLPP1, CABYR, LYNX1, ARMC5, GXYLT1, AL445237.1, COL20A1, C9orf78, AP3B1, SCYL2, ENSG00000204791, TUT7, CEP41, ENSG00000240216, SLC35E3, USP30,
HDAC4, ZNF689, HDAC6, BOLA3-DT, GAA, DEF6, CELF2, ENSG00000225774, TBC1D14, EXOC2, TMUB2, ENSG00000283201, ENSG00000236519, ENSG00000279613, CNOT4, ENSG00000242337, MAPKAPK5-AS1, AHSG, SLAIN2, NIPA2, PLA2G6, ARL2-SNX15, RAMP1, AC087280.2, CHD8,
DGUOK, FICD, MIR4799, PLEK2, DEFB121, ADH6, BRSK2, IGSF11-AS1, MAP3K11, DDOST, CGN, AL445490.1, CLDND2, PRRG1, APLNR, CSNK2A1, KCNH1, SKP1, GRINA, HMX3, GADD45A, NEUID, PCDH20, RPL31P10, R3HDM2,
AC026803.2, AC105935.1, HOXA9, ACAP3, PURG, PDE2A, DDX59-AS1, NIT1, LTA, NOTCH1, ZRANB3, CALR3, KRAS, ENSG00000225728, AL592146.1, NEURL3, PKNOX1, TAF8, CEP192P1, PAXBP1, MYL12B, TRAV19, CALCRL, ENSG00000239332, ADRB1,
PROSER1, RPS2P37, BCORP1, PGBD1, ENSG00000236347, SULT1A1, KCNJ4, ENSG00000221990, EGR3, PIH1D1, CNIH3, MIR1293, PSMB6, DDIT4-AS1, C1orf174, FUT1, ZMYND12, NPHP3-ACAD11, TDRD9, RNU7-1, PRXL2B, NDEL1, ENSG00000260274, BNIP3P39, ADIPOR2,
VPS33B-DT, AL121985.1, PARP1, ENSG00000274322, RUSC1, NFAT5, ZNF790, ENSG00000261595, MRPL50, APOL3, LRRN1, ATF7IP, AMN, LOC124904890, IRAK4, ENSG00000243243, ZNF394, AIMP2, PTPN21, ERN2, EIF3A, LINC01654, EPB41L4B, AC005906.2, ENSG00000250195,
FNDC3A, ENSG00000227790, ZNF667, ENSG00000235297, TXNDC5, POU6F2-AS1, CETN1, GCA, MMP19, S100A13, ZZEF1, AL022328.3, ISL1, AC004825.2, MIR1289-1, NCKAP1L, CCDC181, AP001893.3, EMILIN1, LACTB2-AS1, KPNA7, TMEM98, ZNF23, AC104389.2, RTN3,
KATNIP, AL499627.1, LINC00303, RNF14P2, AL139420.2, IL12RB1, FNDC1, TMTC2, CIB1, SP140L, NSUN2, PDCD5, C1RL-AS1, GABRB3, PF4, FRG1CP, RNA5SP193, PHF7, PGS1, LRRC4C, DENND3, CXCL3, PSMD5, LRRC8C, GJB3,
PSMB1, ENSG00000270876, AL162171.1, AL139035.1, DIP2A, ENSG00000236318, ENSG00000267583, ETV5, CD33, LINC02361, C1QTNF12, COPS8, CD27-AS1, JUP, ENSG00000259337, OR5BN2P, ZFYVE9, ENSG00000228933, HS1BP3-IT1, VIL1, AL358933.1, ARX, TTF1, PIM3, AC018521.3,
SLC12A2, NAV3, HJV, RPL30P1, LOC124900375, CCDC146, AC120024.1, FERMT1, CYTIP, COL5A1, PCDHGB4, ENSG00000270344, CORO1C, ZNF701, ENSG00000175170, LOC105377603, CDKL5, SNCA, AL512625.2, ARHGEF3, AC002550.1, PXK, TERF1, TP53TG1, VPS8,
LMX1B, MIR4458HG, MAK, NBPF12, SPAST, ENSG00000186448, BRD9P1, STPG1, SYTL2, TMEM102, RPL26L1, CCNB1, EMBP1, MGAT2, ENSG00000120341, HEATR5A, SCFD1, TMEM179B, LOC124904154, RNASEH1-DT, MIR4674, OTUD7A, AC103591.3, PITPNM3, POFUT3,
SLC7A6OS, TECPR1, GLDC, TRAPPC2, LOC112267969, HSPA5-DT, EIF2B4, CFAP251, WDR5B, TMED7-TICAM2, ENSG00000267740, GPN3, RN7SL346P, DTWD2, HMBS, TMEM254, ENSG00000258529, HUS1, ENSG00000243995, MCU, TAF1L, DDX39B-AS1, ULK3, FOXM1, ENSG00000196096,
IER5, PPME1, AC005304.1, ENSG00000280028, AC244517.9, VTRNA1-1, RRAGB, JMJD4, SULT1B1, RPL34-DT, HJURP, CXCR5, DAPP1, CCER2, MATR3, FANCI, MPZL2, SAMD9, MIR4757, ENSG00000257199, LINGO1, NDUFS7, SH3TC1, RNY4P36, PRRC2A,
SMPD2, KLRK1, ATXN1, IGHV3-64, ZNF714, RNF130, PRF1, FBXL8, IK, WDR87, AC021087.4, ATP6V0A1, ZNF160, FRG1, ABCC6P2, TRIM61, RACGAP1, GBX1, SLC6A12, KHDC1-AS1, CROCCP2, STYX, ENSG00000255790, LINC01411, ENSG00000268858,
LINC00339, ENSG00000283263, IGHVII-22-1, TBL3, STX6, SMIM24, AL357033.3, UNC5D, BET1L, SLC25A38, GRHL2-DT, GPKOW, ENSG00000281760, DDX19B, TEX53, LY75-CD302, GPNMB, UCP2, PNMA8C, GABARAPL2, EBF4, ENSG00000223723, ENSG00000258790, ACTR3, ARRDC4,
SLC8A2, ENSG00000274381, CDH17, Z97653.1, AL391069.1, PKP4-AS1, TSACC, TRMT112, TRPS1, LNCOG, NOL11, AL162258.2, OPA1, MAGED1, PIK3CA-DT, ANKRD13A, MACROH2A1, ENSG00000283186, ZNF169, ZFAT, PYCARD-AS1, ENSG00000196826, AC246785.3, ENSG00000276530, LRRC14,
PTCH1, PLEKHN1, BROX, ZNF800, MSGN1, ENSG00000282527, ITK, TNFSF9, MKRN4P, DEPDC7, NOMO1, ARL14, VN1R103P, NDOR1, H2AC20, CSF1R, PELI2, CTSL, USO1, ENSG00000201533, EEF1AKMT3, KCNT1, IDH3G, BSX, NDUFS5,
SYNJ2, TDRD1, MAB21L3, PHLDA1, ENSG00000250496, DRC11, ENSG00000269303, METTL26, MEIS3, POU6F2, ZNF551, ZNF853, ELAC2, MAPK8IP1, AC006449.6, KRT8, PRKD3, ARHGAP29, PIP5K1B, PRKACB, SULT4A1, PPP2R1A, BCL9L, PARM1, ENSG00000275515,
ENSG00000267618, IGFALS, AADACP1, SRCIN1, WWC2-AS1, F3, PHOSPHO2, AC008438.2, EVI5L, LOC105373352, CRYBG3, SAE1, MBIP, ATXN2L, KATNAL1, AC104564.2, ENSG00000276805, LOC100289230, MAD1L1, ENSG00000267084, RNU6-743P, LINC02860, CAP1, SVIL, LOC124904039,
AP1M1, C3orf62, MEGF9, INA, FLAD1, ENSG00000120709, ZFAND3-DT, LOC105370792, CBX1, TNIP1, PACS2, IL17RD, ERG28, HIF1AN, ENSG00000213707, LOC122526780, SEPTIN7, ENSG00000236677, OGFR, AL663074.1, ZFP69, CCDC140, SERPINB1, ENSG00000267059, AC069185.1,
LOC105376944, LOC124907725, CCHCR1, MEF2C-AS2, EXD2, ZNF514, CEP68, RUNX1T1, MIR3189, MSRA, PRR5L, PRSS47P, RN7SL663P, SCARNA16, ENSG00000249881, PMS1, TAB2, HSPE1-MOB4, AC068675.1, MYL11, BMERB1, EEIG1, TMEM123, RN7SKP11, ENSG00000244668,
CXorf58, RTN4, ADAM29, MAF1, AC009831.1, ANKRD22, ENSG00000251273, LERFS, TOP3B, ENO1, TMPOP2, CYLD, ZBTB20-AS4, ZNF680, AJ011931.1, KASH5, ADGRG7, MAU2, BAD, ENSG00000231113, ENSG00000264289, ERLN, ENSG00000245694, MIGA2, SSBP1,
ENSG00000223734, LINC01637, LOC102724220, ACSF2, ENPP5, SVOPL, MAPK8IP3, AC127522.1, DNAAF19, PRKAG1, DDX39B, SQLE-DT, CPNE6, CCDC47, C2CD4B, B3GALT4, HDAC5, TXNDC17, LMAN1L, ZSCAN26, MCRIP1, IL34, ENSG00000272162, CMBL, ZNF419,
DECR2, ENSG00000141979, DNAJC30, SH3RF1, VPS4A, AL138995.1, RABGAP1L, SPINT2, KDM2B, VPS16, GPCPD1, AC009570.1, ENSG00000223813, SEMA3B, OR1L3, RPL28, GDPD3, S100A4, ZFTRAF1, ZCCHC9, PELP1, SBNO1, KLRG2, CEP97, ENSG00000282988,
NCAPD2, AL158847.1, XIRP2, PALM, WSCD2, ENSG00000259242, ABHD3, SLC4A8, AC091979.2, NPAS2, MRGPRG-AS1, TPRG1L, ENSG00000237126, MIR5707, ENSG00000274973, COL4A2, ARHGAP28, GPT, ENSG00000186152, ENSG00000235785, STK33, ENSG00000254929, LRIG2-DT, CDC37, TDRP,
AL031587.2, ADH5, AC018521.2, FMO5, PPIA, AC011005.4, ENSG00000272057, ASPH, REPIN1, DAP, PMF1-BGLAP, HS3ST1, ZNF436, SUCLA2-AS1, TPM1, SETMAR, PCED1B-AS1, TRGV3, MICAL1, WTAPP1, CPNE7, NPM2, TCEANC, AKT1, CRACR2B,
ENSG00000281676, RXYLT1, ACAD9, ENSG00000255679, AC104389.5, ENSG00000259900, RNU1-19P, KCNJ2, CDCP1, TSR1, SDR39U1, IGFBP6, HEATR5A-DT, UPP1, ZSCAN23, FAH, MRPS18A, RPL8P5, LINC02965, SULT6B1, FAM167A, CTNNAL1, ENSG00000270673, ZNF319, ZFPL1,
TNFSF12, SLC35F6, ENSG00000233937, MRPL45, SMIM10L2B, LINC00472, GTF3A, CDCA7, NR6A1, SWI5, ZNF177, FAM13A, LGI4, HCLS1, FBXO38, EHBP1, SYT1, RPL21P96, STEAP2, ENSG00000227946, PLD4, ZBP1, FYRD1, RPL27P1, SGSM2,
PEBP1, LAX1, SSB, RPL35AP17, HMGA1, RPS17P3, GEN1, VARS2, POLA2, SLC12A4, ENSG00000232065, IGLV4-69, RIPK2, BX323046.1, ITPR3, AC074135.1, FAM227A, ENSG00000254145, AC015871.4, REV1, CXXC1P1, SNX16, NT5M, AL161668.4, SCARF2,
PARD6A, RBM5, DCTD, TMTC4, ENSG00000179979, FP565171.1, HSP90AB1, ENSG00000203307, EBPL, CTF1, DUX4L26, DCAF17, FHIP2A, H3P42, ENSG00000249650, SOX7, ENSG00000279983, KCNH4, GPD1L, CARHSP1, AC112907.3, FAM135A, TTLL10-AS1, CLDN3, SMARCA2,
TPRN, FASTKD4, ISOC2, NPTX2, PRKAR1B-AS1, ENSG00000223508, ENSG00000263809, DKK2-AS2, TRPC4AP, ENSG00000258256, GPR199P, RBBP5, IGLV1-51, KCTD20, RHOJ, LACTB, AC020931.1, KIF18A, FBLN1, NOL12, RNVU1-26, EFNA4-EFNA3, CEP85L, CEP350, MRPS34,
ENSG00000267280, FOXQ1, PTPRG, DDX3Y, NHLRC2, TNKS, SNORD95, AL391262.1, CROCCP3, RAB2B, ZFP64, PLCH2, AC008622.2, KCNJ5-AS1, SCGB1C2, RPE, ENSG00000230482, PYCR1, LINC01098, ATR, PIP4P1, ENSG00000233044, LINC00334, PHF20, AC004803.1,
ENSG00000254610, METAP1, LOC105371789, NYNRIN, AC108134.2, EPHB4, TSPAN11, INPP5E, PEAR1, DDX5, MBL1P, LRRFIP1, ENSG00000255121, ENSG00000224547, JPX, ECEL1, RNASEH1, LINC01686, DIABLO, MTERF3, HES1, SLC39A11, CNST, DSE, ZNF787,
GLRA3, TRIM27, AF233439.2, DPM3, ENSG00000279909, KIF13A, ATG2A, RNU6-678P, MARK3, HTR7P1, ABI3, ENSG00000261611, MIR1-1HG, RPL34P7, RPS15A, NCBP3, SDC2, ENSG00000230955, GPHRB, TRPC1, KIF4A, LARP1, ZDHHC5, ISY1, NCKAP1,
AL357140.2, CDPF1, ENSG00000279093, EOLA2, ENSG00000186493, MAGEB10, CREB3L2, PFKL, KATNA1, NRL, ENSG00000260103, RNU7-105P, UBE2R2, ENSG00000137843, LOC107986494, TPP2, ENSG00000265469, ENSG00000235945, F2RL3, AKT2, AC008655.2, C7orf57, CREB3L3, LOC101929494, REEP6,
RABL2A, SPTBN1, NPAS1, GTF2H1, ARMC2, RPH3AL-AS1, ENSG00000227370, TRBV11-3, EXOC4, ENSG00000206417, ZNF879, RMI1, TARBP2, ANKFY1, TNFAIP3, AL133346.1, GSE1, TMEM14A, ENSG00000275646, AC133106.1, MLH3, ZNF366, MIR4307HG, GINS1, DPY19L2P4,
HIVEP3, CYBA, TRAJ42, HLA-DMB, ETV2, SKA3, ATP2C1, RGL4, FHOD1, HARS1, ACTN1-DT, ENSG00000273179, ATG14, AXIN2, AL137071.1, PABIR1, STX18-AS1, ENSG00000259579, FBXO36, SIGMAR1, ZNF268, ENSG00000267360, SMPD4BP, ENSG00000273961, NR3C2,
C19orf73, SACK1H, BNC1, WDR64, PEX14, PSTPIP1, FANCB, AL139286.2, PWWP3A, MIR4497, ZNF830, TMEM161A, MTRF1, FZD4-DT, AP001160.2, AC022007.1, ENSG00000255045, TRIM9, LINC02615, COX11, IVNS1ABP, ALOX12P2, ENTPD2, LINC02875, AC105046.1
